Organism: Homo sapiens
Source: Harmonizome dataset HMDB Metabolites of Enzymes
Set type: metabolite
Association: protein-metabolite associations by manual literature curation
Measurement: association by literature curation

Genes (34):
- CEL (carboxyl ester lipase)
- MOGAT1 (monoacylglycerol O-acyltransferase 1)
- APOA5 (apolipoprotein A5)
- PNLIP (pancreatic lipase)
- CETP (cholesteryl ester transfer protein)
- MOGAT3 (monoacylglycerol O-acyltransferase 3)
- MGLL (monoglyceride lipase)
- LIPA (lipase A, lysosomal acid type)
- DGAT2 (diacylglycerol O-acyltransferase 2)
- APOC3 (apolipoprotein C3)
- PNPLA4 (patatin like domain 4, phospholipase and triacylglycerol lipase)
- CD36 (CD36 molecule (CD36 blood group))
- MOGAT2 (monoacylglycerol O-acyltransferase 2)
- CPT2 (carnitine palmitoyltransferase 2)
- SLC27A1 (solute carrier family 27 member 1)
- LPL (lipoprotein lipase)
- MTTP (microsomal triglyceride transfer protein)
- PNLIPRP1 (pancreatic lipase related protein 1)
- PNPLA3 (patatin like domain 3, 1-acylglycerol-3-phosphate O-acyltransferase)
- LIPC (lipase C, hepatic type)
- LIPE (lipase E, hormone sensitive type)
- DGAT1 (diacylglycerol O-acyltransferase 1)
- PLB1 (phospholipase B1)
- LIPF (lipase F, gastric type)
- APOB (apolipoprotein B)
- LIPG (lipase G, endothelial type)
- APOE (apolipoprotein E)
- CPT1B (carnitine palmitoyltransferase 1B)
- CES1 (carboxylesterase 1)
- PNLIPRP2 (pancreatic lipase related protein 2 (gene/pseudogene))
- P4HB (prolyl 4-hydroxylase subunit beta)
- APOA4 (apolipoprotein A4)
- APOA1 (apolipoprotein A1)
- CPT1A (carnitine palmitoyltransferase 1A)

Set: TG(22:6(4Z,7Z,10Z,13Z,16Z,19Z)/22:0/22:6(4Z,7Z,10Z,13Z,16Z,19Z))
Link: http://www.hmdb.ca/metabolites/HMDB55903
